# thiamine pyrophosphate binding

Organism: Candidozyma auris
Source: Gene Ontology annotations
Aspect: molecular function
Evidence codes: IEA electronic annotation

Binding to thiamine pyrophosphate, the diphosphoric ester of thiamine. Acts as a coenzyme of several (de)carboxylases, transketolases, and alpha-oxoacid dehydrogenases.

Genes annotated directly: enables, IEA (10):
B9J08_000901, B9J08_002231, B9J08_002363, B9J08_002629, B9J08_004930, CJI97_000919, CJI97_001552, CJI97_001908, CJI97_002682, CJI97_005014

Identifier: GO:0030976
Synonyms: aneurine pyrophosphate binding; cocarboxylase binding; diphosphothiamin binding; thiamin pyrophosphate binding; TPP binding
Parent terms: is a vitamin binding; is a anion binding; is a cation binding; is a quaternary ammonium group binding; is a heterocyclic compound binding; is a sulfur compound binding
